injured
Homo sapiens, Harmonizome dataset GeneRIF Biological Term Annotations

Set type: biological term
Association: gene-biological term associations from literature-supported statements describing functions of genes
Measurement: association by literature curation

Genes (83):
- ADAMTS4 (ADAM metallopeptidase with thrombospondin type 1 motif 4)
- ADRB2 (adrenoceptor beta 2)
- APOE (apolipoprotein E)
- BMP2 (bone morphogenetic protein 2)
- BNIP3 (BCL2 interacting protein 3)
- CASP3 (caspase 3)
- CCR6 (C-C motif chemokine receptor 6)
- CD19 (CD19 molecule)
- CDC42 (cell division cycle 42)
- CDH2 (cadherin 2)
- CHST1 (carbohydrate sulfotransferase 1)
- CNR1 (cannabinoid receptor 1)
- CRP (C-reactive protein)
- CRYAB (crystallin alpha B)
- CSF3 (colony stimulating factor 3)
- CTNNB1 (catenin beta 1)
- CX3CL1 (C-X3-C motif chemokine ligand 1)
- CXCL12 (C-X-C motif chemokine ligand 12)
- CXCR4 (C-X-C motif chemokine receptor 4)
- ENTPD1 (ectonucleoside triphosphate diphosphohydrolase 1)
- EPO (erythropoietin)
- F13A1 (coagulation factor XIII A chain)
- F13B (coagulation factor XIII B chain)
- F7 (coagulation factor VII)
- FASLG (Fas ligand)
- FGF2 (fibroblast growth factor 2)
- FGF7 (fibroblast growth factor 7)
- FKBP5 (FKBP prolyl isomerase 5)
- FPR1 (formyl peptide receptor 1)
- FPR2 (formyl peptide receptor 2)
- GCG (glucagon)
- GP6 (glycoprotein VI platelet)
- HGF (hepatocyte growth factor)
- HIF1A (hypoxia inducible factor 1 subunit alpha)
- HMGB1 (high mobility group box 1)
- HSP90AA1 (heat shock protein 90 alpha family class A member 1)
- IFNA2 (interferon alpha 2)
- IFNB1 (interferon beta 1)
- IL10 (interleukin 10)
- IL1A (interleukin 1 alpha)
- IL6 (interleukin 6)
- KDR (kinase insert domain receptor)
- LCN2 (lipocalin 2)
- LOX (lysyl oxidase)
- LOXL1 (lysyl oxidase like 1)
- LOXL2 (lysyl oxidase like 2)
- LOXL3 (lysyl oxidase like 3)
- LOXL4 (lysyl oxidase like 4)
- MCL1 (MCL1 apoptosis regulator, BCL2 family member)
- MIR133A1 (microRNA 133a-1)
- MIR205 (microRNA 205)
- MIR92A2 (microRNA 92a-2)
- MMP1 (matrix metallopeptidase 1)
- MMP12 (matrix metallopeptidase 12)
- MMP2 (matrix metallopeptidase 2)
- MMP3 (matrix metallopeptidase 3)
- MMP7 (matrix metallopeptidase 7)
- NES (nestin)
- NFE2L2 (NFE2 like bZIP transcription factor 2)
- NOS1 (nitric oxide synthase 1)
- NOS1AP (nitric oxide synthase 1 adaptor protein)
- NOTCH3 (notch receptor 3)
- NPY1R (neuropeptide Y receptor Y1)
- NREP (neuronal regeneration related protein)
- NRG1 (neuregulin 1)
- NTF3 (neurotrophin 3)
- P2RY4 (pyrimidinergic receptor P2Y4)
- PLA2G5 (phospholipase A2 group V)
- PLAUR (plasminogen activator, urokinase receptor)
- PPARA (peroxisome proliferator activated receptor alpha)
- PTEN (phosphatase and tensin homolog)
- RGS5 (regulator of G protein signaling 5)
- SAA1 (serum amyloid A1)
- SERPINA1 (serpin family A member 1)
- SLC1A1 (solute carrier family 1 member 1)
- SMAD7 (SMAD family member 7)
- SOD1 (superoxide dismutase 1)
- SORT1 (sortilin 1)
- TGFA (transforming growth factor alpha)
- TGFB1 (transforming growth factor beta 1)
- TP53 (tumor protein p53)
- VEGFA (vascular endothelial growth factor A)
- VIM (vimentin)
